PMC5484492 F4
Homo sapiens, Enrichr library PFOCR Pathways 2023

Study: PMC5484492
Set type: genes read from a pathway figure of a published paper
Resource: https://pfocr.wikipathways.org/

Genes (12):
- PTEN (phosphatase and tensin homolog)
- MYC (MYC proto-oncogene, bHLH transcription factor)
- CD44 (CD44 molecule (IN blood group))
- CAT (catalase)
- SPRY2 (sprouty RTK signaling antagonist 2)
- KRAS (KRas proto-oncogene, GTPase)
- FAS (Fas cell surface death receptor)
- NPL (N-acetylneuraminate pyruvate lyase)
- ATM (ATM serine/threonine kinase)
- LAT (linker for activation of T cells)
- APC (APC regulator of Wnt signaling pathway)
- SOX4 (SRY-box transcription factor 4)
